# retinal cell apoptotic process

Organism: Mus musculus
Source: Gene Ontology annotations
Aspect: biological process
Evidence codes: IEA electronic annotation; IMP mutant phenotype; ISO sequence orthology; ISS sequence or structural similarity

Any apoptotic process in a retinal cell.

Genes annotated directly (4):
- Pde6b (phosphodiesterase 6B, cGMP, rod receptor, beta polypeptide): involved in, ISO; IEA
- Igf1 (insulin-like growth factor 1): involved in, ISO
- Gdf6 (growth differentiation factor 6): involved in, ISS
- Zfp110 (zinc finger protein 110): acts upstream of or within, IMP PMID:10545116

Further genes annotated to more specific terms (1):
Akt2

Identifier: GO:1990009
Parent terms: is a apoptotic process
Child terms with annotated genes: retinal rod cell apoptotic process (1)
